Organism: Homo sapiens
Source: Harmonizome dataset GeneRIF Biological Term Annotations
Set type: biological term
Association: gene-biological term associations from literature-supported statements describing functions of genes
Measurement: association by literature curation

Genes (7):
ANKRD1 ATP2A2 IL12B MEF2A MEF2C PIM1 VCL

Gene list: cardiomyopathic
